Gene list: TG(22:5(7Z,10Z,13Z,16Z,19Z)/22:5(4Z,7Z,10Z,13Z,16Z)/22:6(4Z,7Z,10Z,13Z,16Z,19Z))
Species: Homo sapiens
Database: Harmonizome dataset HMDB Metabolites of Enzymes
Link: http://www.hmdb.ca/metabolites/HMDB55871
Set type: metabolite
Association: protein-metabolite associations by manual literature curation
Measurement: association by literature curation

Genes (34):
MOGAT2, LIPF, LIPC, CES1, CPT1B, PNPLA4, APOC3, CETP, PNPLA3, CPT1A, PNLIP, MOGAT3, CD36, PNLIPRP1, LIPG, LIPA, P4HB, APOB, CPT2, MTTP, APOA1, MGLL, APOA5, DGAT2, PNLIPRP2,
MOGAT1, APOE, PLB1, SLC27A1, APOA4, LPL, LIPE, CEL, DGAT1
